Signature: StemCell_West07_25genes_Increased
Species: Homo sapiens
Database: GeneSigDB
Description: Table 2a. Increased genes in pediatric ACT
Tissue: Stem Cell
Study organism: Human
Platform: affy_U133A
Source paper: PMID 17234769, Table2a1

Genes (22):
AC026271.3 ASPM BARD1 CDK1 DTL FGFR4 IL32 INS-IGF2 KIF20A MED8 MVK NEK2 NPTX2 PCSK6 PDE4B PMAIP1 PRC1 RRM2 SLC2A6 SQLE STC1 TOP2A
